microRNA set: monoubiquitinated histone H2A deubiquitination (GO:0035522)
Species: Mus musculus
Database: miEAA, GO Annotations indirect mature

microRNAs (48):
mmu-miR-433-3p, mmu-miR-466f-3p, mmu-miR-709, mmu-miR-1199-5p, mmu-miR-329-3p, mmu-miR-3093-5p, mmu-miR-3089-5p, mmu-miR-692, mmu-miR-26a-5p, mmu-miR-326-3p, mmu-miR-342-3p, mmu-miR-340-5p, mmu-miR-466p-5p, mmu-miR-1195, mmu-miR-7b-5p, mmu-miR-3473c, mmu-miR-466a-5p, mmu-miR-1187, mmu-let-7b-5p, mmu-miR-1954, mmu-miR-466o-3p, mmu-miR-5135, mmu-miR-466m-3p, mmu-miR-466l-5p, mmu-miR-706,
mmu-miR-511-5p, mmu-miR-466d-5p, mmu-miR-1198-5p, mmu-miR-466e-5p, mmu-miR-599, mmu-miR-532-5p, mmu-miR-330-5p, mmu-miR-1896, mmu-miR-149-5p, mmu-miR-466k, mmu-miR-3102-3p, mmu-miR-15a-5p, mmu-miR-362-3p, mmu-miR-511-3p, mmu-miR-1970, mmu-miR-377-3p, mmu-miR-665-3p, mmu-miR-466g, mmu-miR-298-5p, mmu-miR-466i-3p, mmu-miR-466i-5p, mmu-miR-1933-5p, mmu-miR-804
